PMC4485451 F1
Homo sapiens, Enrichr library PFOCR Pathways 2023

Study: PMC4485451
Set type: genes read from a pathway figure of a published paper
Resource: https://pfocr.wikipathways.org/

Genes (9):
- BLNK (B cell linker)
- BTK (Bruton tyrosine kinase)
- CD19 (CD19 molecule)
- CD79A (CD79a molecule)
- CD79B (CD79b molecule)
- LYN (LYN proto-oncogene, Src family tyrosine kinase)
- MTOR (mechanistic target of rapamycin kinase)
- PLCG2 (phospholipase C gamma 2)
- SYK (spleen associated tyrosine kinase)
